Disease: Mycobacterium avium complex disease
Species: Homo sapiens
Database: Rat Genome Database disease ontology annotations
Description: A primary bacterial infectious disease that results in infection, has material basis in Mycobacterium avium complex (MAC), which is transmitted by inhalation or transmitted by ingestion of via the respiratory or gastrointestinal tract respectively. The bacteria cause disseminated infection in HIV infected people, while pulmonary disease in immunocompetent persons.
Identifier: DOID:2755
Synonyms: Infection due to Mycobacterium intracellulare; MAC disease; Mycobacterium avium complex; Mycobacterium avium infection; Mycobacterium Avium-Intracellulare Infection; Mycobacterium intracellulare Infection
Parent terms: is a primary bacterial infectious disease; is a Nontuberculous Mycobacterium Infections
Evidence codes: IAGP association of genotype and phenotype; IDA direct assay; IEP expression pattern

Genes annotated directly (10):
- IL32 (interleukin 32): IEP PMID:22033195
- TNF (tumor necrosis factor): IEP PMID:7640175
- ADIPOQ (adiponectin, C1Q and collagen domain containing): IEP PMID:19641295
- GC (GC vitamin D binding protein): IEP PMID:27931333
- CXCL8 (C-X-C motif chemokine ligand 8): IEP PMID:26300588
- HLA-B (major histocompatibility complex, class I, B): IAGP PMID:19405864
- VDR (vitamin D receptor): IEP PMID:27931333
- HLA-DRB1 (major histocompatibility complex, class II, DR beta 1): IAGP PMID:19405864
- IL17A (interleukin 17A): IDA PMID:20797909
- MICA (MHC class I polypeptide-related sequence A): susceptibility, IAGP PMID:19405864
